Organism: Homo sapiens
Source: MSigDB 2026.2.Hs, Human Phenotype Ontology

Members (487):
AARS1, ABCC6, ABL1, ACBD6, ACP5, ACTA1, ACTB, ADAMTS15, AEBP1, AGA, AIFM1, AIMP1, AIMP2, AIP, AKT1, ALDH18A1, ALDH3A2, ALG1, ALG9, ALMS1, ALPK3, AMER1, ANKRD11, AP1G1, APC2,
ARID1B, ARID2, ARSB, ARSL, ASCC3, ASXL2, ATAD1, ATG7, ATP6V0A2, ATP6V1A, ATP6V1B2, ATP6V1E1, ATP7A, ATRX, AUTS2, B3GALT6, B4GALT7, BAZ1B, BCL11A, BCOR, BGN, BICD2, BIN1, BMP1, BRAF,
BUD23, CANT1, CARS1, CASZ1, CBS, CCDC22, CCDC32, CCDC8, CCN2, CCN6, CCND1, CDH11, CDKL5, CFL2, CHD8, CHRNG, CHST14, CHST3, CLCF1, CLIC2, CLIP2, CLP1, COG1, COL12A1, COL1A1,
COL1A2, COL2A1, COL6A1, COL6A2, COL6A3, COMP, COPB1, CPLX1, CRELD1, CRLF1, CRPPA, CRTAP, CSF1R, CTBP1, CTCF, CTDP1, CTSK, CUL4B, CUL7, CYP27A1, DBR1, DCC, DHCR7, DICER1, DKK1,
DLK1, DLL3, DMD, DMRT2, DNA2, DNAJC30, DNMT3A, DPYSL5, DSE, DST, DSTYK, DVL1, DVL3, DYM, DYRK1A, EBP, EEFSEC, EGR2, EHMT1, EIF4H, ELN, EMD, ERCC1, ERCC2, ERCC3,
ERCC6, ERCC8, ERLIN2, EXTL3, EZH2, FA2H, FARS2, FBN1, FBN2, FBXO28, FEM1B, FGFR3, FGFRL1, FHL1, FIG4, FILIP1, FKBP10, FKBP14, FKBP6, FKRP, FKTN, FLNA, FLNB, FLVCR1, FOXC2,
FOXG1, FUCA1, FUT8, GABBR2, GABRD, GALNS, GBA1, GBA2, GDAP1, GJB1, GLB1, GLE1, GLS, GNAS, GNPTAB, GNPTG, GORAB, GPR101, GRIA3, GTF2E2, GTF2H5, GTF2I, GTF2IRD1, GTF2IRD2, GTPBP2,
GUK1, GUSB, GZF1, H1-4, H4C9, HACD1, HACE1, HDAC4, HECTD4, HERC1, HERC2, HES7, HGD, HGSNAT, HLA-B, HMBS, HMGB3, HRAS, HS2ST1, HSPG2, HTRA1, HTT, IDS, IDUA, IKBKG,
INPP5K, IPO8, ITGA7, ITGAV, ITPR1, ITPR3, JAG1, JPH1, KANSL1, KCNA1, KCNAB2, KCNN3, KDM2B, KDM6B, KIF22, KLC2, KLHL20, KLHL41, KMT2C, KMT2E, KRAS, KY, L1CAM, LAMA2, LBR,
LETM1, LFNG, LGI3, LHX3, LIMK1, LMNA, LMOD3, LRP5, LRRC7, LUZP1, MADD, MAGEL2, MAN2B1, MAP2K1, MAP3K20, MAPT, MARK2, MBTPS1, MBTPS2, MCM3AP, MECP2, MED12L, MED25, MEG3, MEGF8,
MEIS2, MESD, MESP2, METTL27, MFN2, MGAT2, MGME1, MKRN3, MLXIPL, MMP14, MMP2, MMP23B, MPLKIP, MPZ, MRPS34, MTTP, MVK, MYH3, MYL2, MYO1H, NAA10, NARS1, NCF1, NDRG1, NDUFAF1,
NDUFAF4, NDUFS3, NEB, NELFA, NEMF, NEU1, NF1, NFIX, NKX2-5, NKX3-2, NONO, NOTCH2, NOTCH3, NPAP1, NPR2, NRAS, NSD1, NSD2, NSDHL, NTNG1, NUP107, NUP88, NXN, OBSL1, OCRL,
P3H1, P4HB, PAPSS2, PDE11A, PDGFRB, PDPN, PEX7, PHF6, PHF8, PI4KA, PIEZO2, PIGG, PIK3C2A, PIK3CA, PIK3R2, PLAA, PLAAT3, PLOD1, PLOD2, PMM2, PMP22, PNKP, POLD1, POLR3A, POMT1,
POP1, PORCN, PPIB, PPP1R12A, PPP1R15B, PRDM13, PRDM16, PRDM5, PRKAR1A, PRKCZ, PRKG2, PRPS1, PRX, PSAP, PSMD12, PTBP1, PTCH1, PTDSS1, PTEN, PTPN11, PUF60, PUS1, PWAR1, PWRN1, RAB18,
RAB23, RAB3GAP1, RAB3GAP2, RBM28, RECQL4, REL, RERE, RET, RFC2, RIPPLY2, RMP64, RMRP, RNF113A, RNU12, RNU2-2, ROBO3, ROR2, RPS6KA3, RSPRY1, RTL1, RUNX2, RYR1, SBF2, SCAF4, SCN4A,
SEC24D, SELENON, SETBP1, SETD5, SH2B1, SH3PXD2B, SHROOM4, SIL1, SIN3A, SKI, SLC10A7, SLC13A1, SLC16A2, SLC1A2, SLC26A2, SLC39A13, SLC52A2, SLC52A3, SLC5A7, SLITRK2, SMAD4, SMARCAL1, SMC1A, SMC5, SMS,
SNORD115-1, SNORD116-1, SNRPB, SNX14, SON, SOX9, SPARC, SPART, SPEN, SPG11, SPRED2, SPTBN1, SRCAP, SRD5A3, SRSF1, STAC3, STX1A, SURF1, SVIL, SYNE1, SYNE2, TAF1, TAF4, TARS1, TBC1D20,
TBL2, TBX2, TBX5, TBX6, TCF12, TCTN3, TELO2, TFAP2A, TGFB1, TGFB3, TLK2, TMEM147, TMEM165, TMEM270, TMEM43, TNFRSF11B, TNNT1, TONSL, TOR1A, TPI1, TPM2, TPM3, TRA2B, TRAPPC2, TRIO,
TRMT10A, TRPV4, TTC5, TTI2, TUBB3, TUBB4A, UBA1, UBAP2L, UBE4B, UBTF, UFSP2, UNC13A, UPF3B, USP7, USP8, VAMP1, VPS13B, VPS33A, VPS35L, VPS37A, VPS37D, WASHC5, WDR11, WDR45B, WDR81,
WIPI2, WNT1, WNT3A, XPO1, XYLT2, YARS2, ZBTB20, ZC4H2, ZMPSTE24, ZMYM3, ZNF407, ZNF469

Gene set: HP_KYPHOSIS
Kyphosis. Exaggerated anterior convexity of the thoracic vertebral column. [https://orcid.org/0000-0002-0736-9199]
Exact source: HP:0002808
